Organism: Homo sapiens
Source: Harmonizome dataset GO Biological Process Annotations 2015
Set type: biological process

Genes (25):
ABL1, ADCY6, ADIPOQ, APLP1, ATP2B4, BDNF, DRD1, DRD5, EGR1, GNB1, GNG2, IL1RN, KCNQ1, LRRK2, PDE4B, PDE4D, PPARGC1A, PRKACA, PRKN, RNLS, RYR2, SIRT2, SLC9A1, SNCA, STAR

Gene list: response to catecholamine
Any process that results in a change in state or activity of a cell or an organism (in terms of movement, secretion, enzyme production, gene expression, etc.) as a result of a catecholamine stimulus. A catecholamine is any of a group of biogenic amines that includes 4-(2-aminoethyl)pyrocatechol [4-(2-aminoethyl)benzene-1,2-diol] and derivatives formed by substitution. (Gene Ontology, GO_0071869)
Link: http://amigo.geneontology.org/amigo/term/GO:0071869
